SREK1
Homo sapiens, miEAA, NPInter precursor

microRNAs (4):
- hsa-mir-32
- hsa-mir-122
- hsa-mir-150
- hsa-mir-137
